Organism: Caenorhabditis elegans
Source: WormEnrichr library Coexpression Predicted GO Molecular Function 2018
Set type: genes predicted for the term from their co-expression with genes already linked to it

Genes (163):
aat-6, abhd-3.2, AC3.5, ace-2, acl-7, acox-1.4, adk-1, ads-1, alh-12, alh-3, alh-6, alh-8, amt-4, anmt-2, apy-1, aqp-7, aqp-8, asb-2, asg-2, asp-1, asp-2, asp-3, asp-5, azin-1, B0303.11,
bcat-1, best-14, C04E12.4, C14H10.3, C18B2.5, C26B9.5, C31H5.6, C46G7.1, cah-4, cept-1, cpna-1, cpr-5, cpz-2, csq-1, ctsa-2, ctsa-3.1, dhcr-24, dhs-3, dlk-1, dpyd-1, eat-6, ech-5, eelo-2, egl-15, elo-2,
elo-3, endu-2, eppl-1, eps-8, etfa-1, exc-15, F09E5.3, F22E12.1, F35H10.10, F56F10.1, fard-1, fshr-1, fut-1, fut-8, gba-1, gcp-2.1, gcst-1, gldc-1, glt-1, gly-5, got-1.2, gst-36, gta-1, haao-1, haf-4,
haf-9, hex-2, hmit-1.3, hpd-1, inx-15, inx-16, ipgm-1, ipp-5, K12H4.7, kcc-1, kcc-2, kin-2, kin-29, kvs-5, lev-11, lin-18, ltah-1.2, mca-2, mct-3, mct-4, mdh-2, mrp-1, mup-2, mxl-3, nep-2,
nhx-2, nhx-8, nkb-1, nkb-3, ntfc-1, oatr-1, pcp-1, pcp-2, pcp-3, pcp-4, pept-1, pgp-3, pkc-2, pmt-1, pmt-2, prdh-1, ptc-3, R07E3.1, rfip-1, rhr-1, saeg-1, scpl-1, sdha-1, slc-36.2, sma-5,
soc-2, spl-1, sulp-7, T10H10.2, T16G12.1, tax-6, tba-4, tdo-2, tnt-2, tnt-4, tpi-1, trak-1, twk-8, ugt-16, ugt-17, ugt-22, ugt-46, ugt-48, unc-15, unc-43, vha-11, vha-12, vha-13, vha-14, vha-16,
vha-4, vha-5, vha-6, wah-1, Y16B4A.2, Y32F6A.4, Y32F6B.1, Y47G6A.19, Y7A5A.1, ZC434.9, zipt-13, zipt-2.1, zyx-1

Gene list: proton-transporting ATPase activity, rotational mechanism (GO:0046961)
